Organism: Homo sapiens
Source: Human Reference Atlas ASCT+B tables
Organ: spinal cord
References: https://doi.org/10.1016/j.neuron.2023.01.007

Gene markers (3):
- LMX1B (LIM homeobox transcription factor 1 beta)
- TAC1 (tachykinin precursor 1)
- ZFHX3 (zinc finger homeobox 3)

Cell type: Medial Excitatory Neuron 1, spinal cord
Located in: lumbar spinal cord lateral horn
